centromere complex assembly
Homo sapiens, Harmonizome dataset GO Biological Process Annotations 2023

The aggregation, arrangement and bonding together of proteins and centromeric DNA molecules to form a centromeric protein-DNA complex. Includes the formation of the chromatin structures which form a platform for the kinetochore, and assembly of the kinetochore onto this specialized chromatin. In fission yeast and higher eukaryotes this process also includes the formation of heterochromatin at the outer repeat (pericentric) regions of the centromere. (Gene Ontology, GO_0034508)

Link: http://amigo.geneontology.org/amigo/term/GO_0034508
Set type: biological process
Association: gene-biological process associations from curated gene annotations
Measurement: association by literature curation

Genes (15):
- MIS12 (MIS12 kinetochore complex component)
- CENPA (centromere protein A)
- MIS18A (MIS18 kinetochore protein A)
- CENPW (centromere protein W)
- DLGAP5 (DLG associated protein 5)
- CENPF (centromere protein F)
- NPC1 (NPC intracellular cholesterol transporter 1)
- HJURP (Holliday junction recognition protein)
- CENPE (centromere protein E)
- CENPI (centromere protein I)
- OIP5 (Opa interacting protein 5)
- CENPT (centromere protein T)
- CENPC (centromere protein C)
- CENPV (centromere protein V)
- NASP (nuclear autoantigenic sperm protein)
